# orofacial cleft 5

Organism: Rattus norvegicus
Source: Rat Genome Database disease ontology annotations
Evidence codes: ISO sequence orthology

An orofacial cleft that has material basis in mutation in the MSX1 gene on chromosome 4p16.

Genes annotated directly (1):
- Msx1 (msh homeobox 1): ISO from CTD; ISO from OMIM; ISO from ClinVar PMID:12807959

Identifier: DOID:0080399
Synonyms: nonsyndromic cleft lip with or without cleft palate 5; OFC5
Parent terms: is a orofacial cleft
